# CBWD3

Organism: Homo sapiens
Source: Enrichr library BioPlex 2017
Set type: proteins that physically interact with the named protein or belong to its complex
Resource: http://bioplex.hms.harvard.edu/

Genes (21):
ARHGEF10, ARPC5, ART3, AZU1, B4GALT4, CHRDL1, CLU, DNAJB11, FAM131B, FOXRED2, GRPR, IDS, IL1R2, LYPD4, PRSS50, PSG8, RIMKLA, SERPINB11, SERPING1, WDR55, WNT4
